Organism: Mus musculus
Source: MSigDB 2026.2.Mm, Mammalian Phenotype Ontology

Members (72):
- 1700067K01Rik (RIKEN cDNA 1700067K01 gene)
- 4933434E20Rik
- Acvrl1 (activin A receptor, type II-like 1)
- Adamts3 (ADAM metallopeptidase with thrombospondin type 1 motif 3)
- Adcy9 (adenylate cyclase 9)
- Adm (adrenomedullin)
- Atg16l1 (autophagy related 16 like 1)
- Atp11a (ATPase, class VI, type 11A)
- B9d2 (B9 protein domain 2)
- Bmp10 (bone morphogenetic protein 10)
- Braf (B-Raf proto-oncogene, serine/threonine kinase)
- Brd2 (bromodomain containing 2)
- Cbx6 (chromobox 6)
- Ccm2 (cerebral cavernous malformation 2)
- Cd2bp2 (CD2 cytoplasmic tail binding protein 2)
- Cdh5 (cadherin 5)
- Celf4 (CUGBP, Elav-like family member 4)
- Cert1 (ceramide transporter 1)
- Chst11 (carbohydrate sulfotransferase 11)
- Chtop (chromatin target of PRMT1)
- Cmip (c-Maf inducing protein)
- Cog6 (component of oligomeric golgi complex 6)
- Coro1c (coronin, actin binding protein 1C)
- Crim1 (cysteine rich transmembrane BMP regulator 1)
- Cxadr (coxsackie virus and adenovirus receptor)
- D930028M14Rik (RIKEN cDNA D930028M14 gene)
- Dll4 (delta like canonical Notch ligand 4)
- Efnb2 (ephrin B2)
- Elp1 (elongator complex protein 1)
- Ephb4 (Eph receptor B4)
- Flt4 (FMS-like tyrosine kinase 4)
- Furin (furin, paired basic amino acid cleaving enzyme)
- Gli3 (GLI-Kruppel family member GLI3)
- Gm5544 (predicted gene 5544)
- H13 (histocompatibility 13)
- Hacd2 (3-hydroxyacyl-CoA dehydratase 2)
- Hdac7 (histone deacetylase 7)
- Hspb7 (heat shock protein family B (small) member 7)
- Hspg2 (perlecan (heparan sulfate proteoglycan 2))
- Kctd10 (potassium channel tetramerisation domain containing 10)
- Morc2a (microrchidia 2A)
- Mrtfb (myocardin related transcription factor B)
- Mycn (Mycn proto-oncogene, bHLH transcription factor)
- Myo18b (myosin XVIIIb)
- Nr2f2 (nuclear receptor subfamily 2, group F, member 2)
- Nxn (nucleoredoxin)
- Pam (peptidylglycine alpha-amidating monooxygenase)
- Pdzk1 (PDZ domain containing 1)
- Pik3ca (phosphatidylinositol-4,5-bisphosphate 3-kinase catalytic subunit alpha)
- Pip5k1c (phosphatidylinositol-4-phosphate 5-kinase, type 1 gamma)
- Polb (polymerase (DNA directed), beta)
- Prmt7 (protein arginine N-methyltransferase 7)
- Prrc2b (proline-rich coiled-coil 2B)
- Psph (phosphoserine phosphatase)
- Ptprb (protein tyrosine phosphatase receptor type B)
- Rala (Ras like proto-oncogene A)
- Rbpj (recombination signal binding protein for immunoglobulin kappa J region)
- Rpgrip1l (Rpgrip1-like)
- Setd5 (SET domain containing 5)
- Sh3pxd2a (SH3 and PX domains 2A)
- Slc25a20 (solute carrier family 25 (mitochondrial carnitine/acylcarnitine translocase), member 20)
- Tbx18 (T-box18)
- Tcf7l2 (transcription factor 7 like 2, T cell specific, HMG box)
- Tll1 (tolloid-like)
- Traf6 (TNF receptor-associated factor 6)
- Trim45 (tripartite motif-containing 45)
- Trp53bp2 (transformation related protein 53 binding protein 2)
- Vegfa (vascular endothelial growth factor A)
- Wasf2 (WASP family, member 2)
- Wnk1 (WNK lysine deficient protein kinase 1)
- Xpnpep1 (X-prolyl aminopeptidase (aminopeptidase P) 1, soluble)
- Zmynd11 (zinc finger, MYND domain containing 11)

Gene set: MP_ABNORMAL_VEIN_DEVELOPMENT
anomaly in the process of forming the blood vessels that carry blood to the heart
Exact source: MP:0003411
